NONHSAG006211
Homo sapiens, miEAA, NPInter mature

microRNAs (3):
- hsa-miR-221-3p
- hsa-miR-7-2-3p
- hsa-miR-186-3p
